Set: PKD1L2 IDG ionchannel ARCHS4 coexpression
Species: Homo sapiens
Database: Enrichr library ARCHS4 IDG Coexp
Set type: genes whose expression correlates most with the named gene across public RNA-seq samples
Resource: http://amp.pharm.mssm.edu/archs4

Genes (299):
TOGARAM2, ZNF383, LINC02898, TMEM192, EML6, ZNF471, CHRM5, GADL1, HCAR1, GLIPR1L2, AC008072.1, SLC26A8, METTL21A, EFCAB3, AP002962.1, FBXO15, RP11-526A4.1, RP11-153M7.3, CA5B, ZNF713, C12orf76, ZBTB25, MYO15A, HLA-L, POU5F2,
RP11-286N22.8, PCDHA4, ADAM32, TMEM78, PRR19, FTO, GALR1, FAAP24, GTF2IP7, MYLK3, MIPOL1, FAM47E, PAAF1, FRK, DELEC1, NOPCHAP1, RP11-749H20.3, ABCA9, PDCD6IPP2, ZNF445, CA5A, TPH2, CTC-281F24.3, AP006285.2, KCNV1,
OR11A1, AGBL4, LYPD5, ZNF562, ASB18, CFAP97D1, SLC35E3, AMD1P4, CTD-2554C21.2, ANKLE1, DAPK2, SEPTIN14, ATP1A4, CCDC125, ZNF8, REXO1L1P, RP11-10O17.1, LRRC74B, RPAP2, DYNAP, ARHGAP28, TRAPPC3L, C2orf81, PCDHGA8, SHISA9,
HYPK, RP5-1000K24.2, ZNF969P, C12orf60, EFCAB6, CFAP69, AC016712.1, PDE4C, CHST12, CCDC169, CRPPA, INTU, GSG1, RP11-536C10.3, RP11-44F14.1, DISP2, KIR3DX1, HYKK, INO80C, RP11-551L14.4, CAPS2, STK33, ZNF665, FOXL2NB, F2RL3,
SRD5A1, RGPD5, ADAMTSL3, KIAA2012, ZNF793, KIF6, OPRM1, DMAC2L, AC156455.2, ADGRD2, MORN3, SPACA6, KLF8, ADAMTS4, TSLIG3C, ASTN2, YWHAQP5, OLA1P3, CCDC30, CRYBB2P1, EPPIN, AC073065.3, ZNF716, CCDC144A, CHRNA7,
MTRFR, SPATA6L, ZC3H11D, WHAMMP3, AL023806.1, IFT22, ZNF611, RP11-586D19.1, TMC2, CFAP74, TMEM266, ERVW-1, WTIP, FBXL20, ABCC9, ZNF891, RILPL1, OPA3, SLC9A4, TLCD2, ZBTB8A, SLC25A16, MOGAT3, ZKSCAN3, ZBTB8B,
CYSLTR1, ABRAXAS1, SLFN12L, CMSS1, AP4S1, MPV17L, PCBD2, LHFPL5, ASB4, RP11-484L7.2, RP1-76C18.1, KRTAP9-6, FAM241A, PPP5D1P, TTC7B, IZUMO2, FAM228B, ASB3, ATP10B, NXNL2, PCDHB1, CNKSR3, ZNF99, GYG2P1, XKR9,
ZDHHC15, RP11-169L17.3, KCTD19, FER1L5, SLC14A2, C5AR2, MAS1, TMEM182, CLN5, KCNG4, MCF2L2, ZNF70, ODF2L, ZNF347, SCLY, SLC27A5, PGBD4, WFDC1, SPIRE2, PPIAL4G, TEX9, MRPS17P1, KCNJ5, TMEM213, HELB,
RP11-570L14.1, POTEC, NUGGC, ZNF774, MYCBPAP, SSTR2, ACKR2, RP11-15G8.1, ALG14, C1orf167, RP11-2I17.1, PLA2G4C, ABCB9, GSTO2, HTRA4, HINFP, CYB5R5, NPFFR1, TIGD1, HERC2P8, BNIP3P28, RNFT2, CCDC122, MGAT4C, AP003068.18,
ZNF527, C4orf36, KB-1980E6.2, P2RX5-TAX1BP3, AC110926.4, WDPCP, TPTE2P2, RPS6KA5, OR7E94P, KCNK6, PARP15, ZNF382, GEMIN6, NOS1, MPLKIP, RP1L1, CDKL5, HTN3, HNRNPA1P54, ZNF506, RAD51D, XPNPEP3, HERC2P5, ZNF556, RP5-1063M23.3,
TRIM73, CTD-2521M24.4, GPR137C, ALG11, ZNF670-ZNF695, EFCAB12, DCDC1, ZNF37BP, TMEM212, EFCAB11, ACOXL, ZNF674, GNRHR2, KLRD1, TCAF2, USHBP1, AP006285.1, LDHAL6CP, ZNF333, CCDC38, PTGES3L, DRC8, CYP46A1, ACOT11, RP11-74M13.4,
GTF2IRD2, TERB1, OR7D2, CFAP92, RP11-455G16.1, RP11-111M22.2, AKR1B15, HTN1, KCNE4, FAM221A, TMEM116, ZNF814, STPG1, IGFL4, ZNF26, FBXO48, ZNF37A, FSIP2, ORC4, NEDD4, ASPA, NPAP1, KIAA1328, C2orf92
